KLF8 (KLF transcription factor 8) (part 2 of 2)
Homo sapiens, TFLink, small- and large-scale evidence

Targets, continued:
SGCA, TDP1, ABITRAM, DDX1, RRAGC, MLEC, PITRM1, DPYSL2, WBP2, FAM227B, CSTB, AK7, DPY19L4, PPP1R18, JDP2, MUL1, MEIS3, DYRK1A, MRPL30, FKBP1A, TRDMT1, NDUFB1, ELOB, POLD2, TMC4,
BARHL1, TAF9, NT5M, HOOK3, MAP2K4, ZNF792, AGGF1, C2orf92, FBXW2, RNF6, SV2B, TSPAN15, C17orf75, ARID2, EXD1, MDM4, SACM1L, METTL3, KNTC1, ANKFY1, RTKN, ZC3H3, TMEM68, CDKN2AIP, ZNF461,
PPP2R2A, ZNF554, ZCCHC2, ARFIP2, GSTCD, GTF3C3, SND1, BIRC5, SEC61A2, TOMM6, PDCL, KIFBP, IFNAR1, MSX1, NPM1, NOTCH2NLA, EIF3F, MPHOSPH10, PPP2R2D, PBX2, TBC1D8B, PEMT, MARVELD1, C12orf76, CCDC191,
MKLN1, SLCO4A1, SRP54, ATP5MF, WWOX, NYAP1, EXPH5, ZNF736, AXIN2, HSPG2, FAM86C1P, UBE2Z, TBC1D15, FIS1, PIK3R3, PROX1, PDS5B, STAT1, DHX8, PXMP2, CNOT6, ORC2, KCNB1, POLD4, COA8,
THEM4, SELENOF, CPAMD8, CNNM4, PRR12, SMIM26, PREX2, ZNF304, CCDC77, EFTUD2, ZNF582, ZNF706, TSPAN31, SLC9A6, RMC1, PANK2, FBXO36, TM9SF4, RAB10, CFAP144, NR3C2, RAB1A, ESRP2, VCP, SRSF5,
MRPS33, CXADR, HACE1, LASP1, SNRPE, TRAJ7, UVSSA, C8orf33, MECOM, HOXA13, SPATS2L, C2CD5, TUT7, STX18, SCAP, TXNDC5, ATG4D, MARCHF10, RTKN2, ZNHIT3, SRPK1, RAB43, AFG2A, GLB1L3, PPP1R16A,
CDK2AP2, TEFM, GPR137, MTMR14, ZNF540, C4orf36, POLE, IRS2, NUDT6, APRT, MCEE, CAPN15, ZNF599, NDUFA6, NOP16, TGIF1, TMEM242, CEP83, SAMM50, SLMAP, FBXL14, MGA, MAP7D1, MRPS16, TMEM87A,
DLC1, RAB6B, PLXNB3, GATA6, SLC35A5, SIL1, FSIP1, CCDC142, LYPLAL1, MBD6, YWHAQ, GNAI2, DTX3L, ZNF268, FOXJ3, TMEM126B, LRP11, TACC3, ARC, RBM42, CWF19L1, RBM8A, MYL5, CUL7, SDHC,
ARL4A, STX16-NPEPL1, DNAJC25-GNG10, PRXL2C, FSD1, NDST2, TEAD3, SP2, TSN, DACH1, ARHGAP27, ZNF155, GINS3, ATP5ME, CLPP, SDHAF3, RNF38, PHF7, INTS9, CCDC57, PDE4A, CENPS-CORT, CENPS, UBE2R2, DDN,
TSNAX, NAPRT, AK2, CD59, EEF1AKMT4, EIF5A2, PYGO2, MMP9, C3, PDLIM5, BTF3L4, CEP112, LCOR, PIK3R2, MXI1, FBXL18, MAZ, DPM3, MACF1, DNM1, ATP5F1C, CLP1, KRTCAP2, SETMAR, AANAT,
WARS2, EIF1, DTD1, MDGA1, PCSK2, WDR36, PAFAH2, GCFC2, AP2B1, FBXL9P, CERS5, KDM1B, LACC1, PRMT1, VAX2, BCS1L, UBE2B, CAPN1, NAGLU, SATB2, ZNF860, NMT2, PRDM6, MYH10, FGFR1OP2,
FBXW8, PBX3, EIF3M, SMTN, RELA, SYCE3, ETS2, SGK1, DUSP7, SNRPA, MTHFD1, RAD51AP1, NCOA4, ACTR1B, AKR1D1, BICDL1, KIFC3, NR4A2, TOP6BL, STARD4, SYPL1, GET1, PLD3, ASPHD1, FRG1,
CTNNB1, ZNF747, EPM2AIP1, GPAT3, TNS2, ABHD18, TSHZ3, YPEL2, KCTD15, MPRIP, ALYREF, PDXK, COPS7B, STX4, ATP8A1, SIRT1, NSMCE2, CEP41, DLGAP5, NDUFB9, FGD6, THAP4, ATP4A, ARV1, ERLIN2,
ZNF624, MRPL46, GSPT1, IQCH, PLXDC1, KIAA0319, OTUD7B, MRM3, FPGS, MALSU1, PLCB4, PHKG2, CLASP2, TSC1, GPR157, PLEKHF2, MAPKAPK2, FDXACB1, HK2, SUPV3L1, LRRCC1, SERTAD3, PGS1, EVI5L, UBE2F-SCLY,
FNDC3A, RALY, ILRUN, MAD2L2, ZSCAN32, SUGCT, S100A10, MOB3A, PTMS, SP8, TRMT5, PPP4R3B, WDR93, COQ4, THUMPD3, TMBIM4, PML, EMX1, GDI1, SMIM8, RAN, TTI1, PEX10, GSDMA, NRAS,
MNAT1, SPAG9, RASAL2, INPP5F, VXN, SSBP1, STX3, KMT2A, C1QL1, SAE1, TSEN54, MPHOSPH9, IGFL4, PPP1R11, ARFGAP3, HNRNPUL1, UFSP1, TNFRSF21, MSRB2, ENDOV, UFD1, COG8, PLXNB1, GPR180, NCAPH,
SKIC2, MRPL21, ISG15, CTR9, RNF130, FBXO33, MRPS10, CACNB4, SPRY2, ANAPC11, FBH1, BZW2, PLD6, CRIP2, MAML1, FUZ, CGRRF1, SPRYD4, SMIM10L2B, POLR2E, PACRG, ZNF500, MEIS2, KDM2B, RMI1,
CHCHD1, KDM6B, NOTCH1, KCNJ5, KHDRBS1, CKAP4, AVPI1, NR2F1, RAD54L, GORASP2, SLC41A1, SNX8, RCOR3, DIP2A, THAP8, GIPC1, ARHGAP24, GABBR1, COPS9, CRAT, STAU2, LRP10, CDC42, RDH10, ANAPC16,
BRWD1, MLH1, HNRNPL, RALGPS1, MAPK10, VAMP4, RSPH3, PTPN21, TNFSF9, BAZ2A, ARHGAP18, HSD11B1L, TMEM14A, COX11, JOSD1, SERF2, SAMD11, MMS22L, TAF3, EIF4EBP2, SYVN1, ALG1, VIRMA, DGLUCY, SELENOH,
ZC3H4, CASKIN2, SBF1, KPNA1, DCXR, LRRC40, SLC44A1, KCNC3, CDK9, NTF3, RMDN1, MED17, TXNIP, STX7, KCNK1, ZCWPW2, ITPRIP, TACO1, NUP133, KIN, ACVR1B, TENT4B, PIM1, CLN3, AATF,
SLC4A8, RBMS1, ALG10B, FNIP1, RNPS1, SMAD3, CCT8, MTFR1L, VPS37D, XPR1, RBM15B, RPL39L, EXTL2, CBFA2T2, PTK6, SLC22A3, TTC31, POLE3, FZD5, SVBP, TCAF1, OTULINL, TRAPPC2B, MAN1A2, PEX11B,
PPP2R3C, MORN4, SLC27A3, ZNF318, SLC33A1, CREB1, SPATA1, SNRNP200, MRM2, CDC42EP4, PDSS2, ORAI1, ZC3H11A, MUS81, DUT, ARHGAP45, CACNB3, SNAP29, KLHL26, CCM2L, RFTN1, CHD8, SSR4, SH2D6, PTP4A2,
GEMIN5, ROM1, TESMIN, G2E3, IPO8, TUFT1, KBTBD7, RNF170, ZNF709, ICE2, YIPF2, SDC4, PHF23, C14orf93, RBM3, PGM2, HS2ST1, CCDC124, DHX16, ADAT3, RPS20, UBQLN4, PSIP1, RAD17, CDC42SE1,
MDH1, ROPN1L, DOCK11, PPIF, RASSF2, SKP2, EDIL3, UBE2D3, GATA3, SYNC, CTNNBL1, CEP95, TRIM24, ZNF704, DCBLD1, UPF1, HSD3B7, SPRED2, NXN, PEX19, TCEANC, HINT1, WDR53, PPCDC, KIF3C,
KPNB1, TMEM147, MTRF1, P3H3, POC1B, OSBP2, CCDC157, HOOK2, DNAJC5, ACTR5, CRB3, TCF19, ERN1, TPCN2, PRKD2, NBL1, CFAP410, NOXA1, RPS27L, RELL1, SMARCD2, KCTD9, PIGC, MAFK, TFRC,
NCOA7, XPO6, ZNF227, TMEM121B, MYG1, WDPCP, CNTNAP2, TTC3, TMEM164, MRPL28, ZNF26, TLK2, TMEM35B, SUMF1, INO80E, PKM, CTSA, JMJD4, NBPF19, SPPL2B, MTF2, PARL, CHCHD10, EXOSC3, MAPRE2,
ATG7, IER2, SLC25A36, TAGLN2, CNEP1R1, USP42, SP1, ATG3, CHD4, CMTR1, PRKCZ, NDUFAF6, DCLRE1C, KRI1, NUB1, RNF168, SLCO5A1, ATP6AP1, CREBZF, SOX13, CDK11A, CEP131, RIMKLB, SF3A1, NIP7,
SIDT2, CIB2, CEP76, NUDCD3, TMEM222, YIPF6, MYL12A, PPP2R1A, MAGIX, PNMA1, CNOT6L, PSTK, TTLL1, MTERF4, GFI1B, EEIG2, FN1, BAIAP3, RNF126, POLK, KIFC2, TMEM200B, GINS2, STK32C, E2F1,
SARAF, STX10, MSMP, SMAD6, ACTL6B, SLC24A1, MAP3K13, PFKFB3, RSU1, STARD10, ZNF197, EPS8, UBQLN2, FTO, DENND5A, KCNIP2, POLR1H, ZNF76, SCRIB, ABHD12, DHTKD1, DYNC2I2, SCLT1, FDX1, MRPS18C,
APLF, GPN1, ATP6V1G2, DTX1, ITGB3BP, SOS1, PARD3, B4GAT1, JARID2, EXD2, SDE2, CSNK1D, CDK5R2, CUL1, SAXO5, PTPN13, EIF1B, ESS2, NOL9, ZNF485, SMPD3, OSER1, KDM5B, PHF1, ATP5MJ,
TTC4, TARS2, HECTD3, PDIA6, KCNA3, GET4, UBE2Q2, CCT6B, FBXO11, SEH1L, AKT3, GSE1, BCAP29, ANKRD13A, KANK3, DENND1C, HDAC6, RNF217, SGMS1, POC1B-GALNT4, FAM218A, ZNF628, CDKN2D, RNFT2, HNRNPH3,
ZNF765, C2orf76, PEAK1, PTPA, KDM5C, ATP8B2, PPFIA1, DDX19B, FDXR, SGO1, HGSNAT, UACA, SLC16A2, BANP, PDCD2L, CAST, STK10, SURF1, SPRYD7, CPEB2, TOMM22, PGBD1, PFKL, WNT10B, SPATA2,
ADAMTS1, PLAUR, FIZ1, ZNF862, LRFN4, SOX7, ATP5PD, USF1, PRRX2, GEMIN8, SQSTM1, DRAP1, BTBD2, TRIM37, CDC50A, TNNI3, PARP9, SULT2B1, IREB2, CLDND1, TBC1D23, L2HGDH, NFIA, FAU, MADCAM1,
KLHDC9, GCNT1, SYTL2, DMPK, DBI, GGT7, ZMIZ1, YWHAH, NDUFC2-KCTD14, PER3, CRIPAK, PAF1, PYCR2, EMC3, POLA1, ZNF470, KIRREL1, SEC11C, MYO9B, CFAP68, TMTC2, QTRT2, MYPOP, RBPJ, CCZ1,
ZNF432, NCOR2, INTS5, AP1B1, AGPAT3, ATP2B1, VPS72, TNK2, DNAJB12, SAC3D1, TBL3, GPR63, MED4, DSCC1, FBXO25, ZNF703, MAFB, GAN, ACADM, CCNC, OCIAD1, UBE2E1, DNAJB2, ZNF761, HMGCL,
ZC3H7B, RNASE11, CACNA2D3, ARL14EP, WDFY3, DIABLO, TMEM209, TPMT, GTF2H3, CELF6, PARK7, TCTN1, RHBDF2, CPPED1, HSP90AA1, RPL34, TBC1D14, USP4, EPG5, EPHB1, MSL1, WSB1, ADRA1A, CASTOR3P, NKAIN4,
KAT6A, ZNF142, HLA-B, CCDC88A, TIMM10B, FSTL3, DNAJA1, SLC25A16, FAM3C, RAB30, CMPK1, TSPAN9, DR1, UBB, ZNF256, TRIM41, ZSCAN21, PSMG4, XRN2, USP15, HEXB, UFL1, NAMPT, ERO1A, NUP155,
NENF, YAP1, NCOA5, PAK2, DTD2, FOXL1, RPL9, NDUFC2, NACC1, AMPH, CARS1, AHCYL1, ISOC1, NFATC2IP, PCMT1, SYNGR4, PPEF1, DPYSL5, PTER, THAP3, ING2, ERMARD, EXOC1, AMN, GPR107,
MFSD12, CDC42BPA, ZNF696, SLC38A2, WRNIP1, TMEM53, FAM20B, CDK10, SEMA6A, SIPA1L3, UBA1, SCG3, EFNB3, GPM6A, IGLV1-47, CCDC169, ALDH7A1, VIM, FYCO1, UBE2O, MAP3K6, MITD1, TXNL4A, DNTTIP2, GNPNAT1,
PPP1R35, XKR6, ZDHHC16, CCDC9, OCEL1, CDCA7, CENPH, CCDC159, ZRANB2, SLX9, GLE1, RFXANK, COMMD8, NUTM1, FOXD3, EME1, ITGB1, TMTC3, IGHMBP2, SENP6, C2orf15, PLOD1, TXNL4B, FOXD1, SLC30A1,
PSMG1, TMEM143, GIT1, ORC4, DYNC1I1, MAP1S, TTC34, ELL3, SACK1E, RHOBTB2, HIVEP3, PTPRB, MCC, CTSV, HDHD5, ACTN4, AP2A1, FAHD1, GRIN3B, DRC8, TMEM101, TBC1D2, AARS2, RBM39, MRPS18B,
MORC2, CALD1, NOP53, CLTC, ARAF, ZNF174, SUFU, DUSP6, ZNF219, CPNE8, USP2, SART3, CCNA1, PPM1N, ITSN2, TOR1A, ANKRD9, ATXN2, DDX19A, PINX1, TRIM11, DCAKD, CC2D1A, GART, UBC,
SLC24A4, GIGYF2, PLCB3, HHAT, PICK1, LSM14A, TMEM208, SLC41A2, TMTC4, ASAP3, DOP1B, RPL36A, TSTD2, BRINP2, GPHRA, RIMS3, ZMYND19, TIPE1, SPTBN4, C3orf38, ZNF3, MIOS, PSPH, KIF1C, STAT3,
NOC4L, TINF2, TRAPPC14, RBFA, METTL2A, CCDC14, NUDT1, ERP44, ASCC1, CGGBP1, ULBP1, VPS25, GPNMB, DNAJC17, FANCD2, STOML1, TAB2, VPS13A, CYTH1, CEP85L, LAP3, ZBTB41, SAP30, KCTD7, DOP1A,
WDR83OS, BLOC1S6, VEGFA, UQCRQ, BAG5, ZNF774, KLHL32, TIMM29, XPC, PRC1, MCM7, TOB1, U2AF2, FNTB, COX6B2, NAT9, HLA-DQA1, ARMC10, PNPLA7, LONRF1, NOL11, RPS28, LTK, KDELR1, SERINC4,
CCZ1B, YY1, RP2, LAMTOR2, NUBP1, CREBRF, JMJD6, CACNG2, ALG12, NFS1, WDR24, PLXND1, NFIB, PROKR1, NBN, AKTIP, CRNKL1, ERI2, MED9, SCAMP4, RCAN1, UHRF2, EFHC1, ETFBKMT, ZNF438,
SNX5, GLYATL1, NDUFS3, GNG4, AMOTL1, ZMAT2, LYSET, RPS8, CCNI, ODAD1, TIMM10, RAB40C, SLC36A4, STX6, ID2, WDTC1, TM2D3, TRAPPC2, SNRPB, CMBL, NXPH4, THAP12, MAK, ANKS1B, PPP2CB,
RPL36A-HNRNPH2, PABIR2, COMMD5, GEMIN4, ZNF878, ZNF233, SOX12, LRRFIP2, HR, PSMC2, PHF5A, ERCC5, PIGG, C9orf72, SCOC, LUC7L3, USE1, ARHGEF1, MRPL39, GPC6, PLPP6, ANKRD16, GAS7, POLE2, SLC27A5,
LRRC37A3, MDM2, MRPL58, LSM11, BCL2, DCTN1, MRTO4, YKT6, KIF15, BCL11B, EHD1, AP3S2, SRPK2, THAP1, DPH1, PLK3, KGD4, DDX5, ICMT, CDK2, RAB5IF, ZNF584, NRXN2, TNNT1, RTBDN,
RAB23, SAR1B, ARMCX4, CASC3, FCHO2, NR1H3, CRBN, SNAI3, SCAF1, FBXO22, GLI3, SYT7, FASTKD4, KDM2A, ATP6V1E2, SUCLG2, MED26, DNAJC13, PHF11, KPNA3, PSMD11, ELMOD2, C14orf132, DDAH1, MRPS23,
UBIAD1, DENND3, UFC1, C7orf25, P4HTM, ELF2, APLP1, CITED1, NUDT3, SLC38A9, IDH3B, SFSWAP, CHCHD7, OGDHL, SLC5A3, SASH1, MYO5C, SGO2, NEDD8, ARFGAP1, PNMA2, DDX39A, LMBRD2, HPSE, ZBTB42,
ZNF133, EFL1, SNX11, RTN3, MRPL16, NFKBIL1, CALM2, NEDD8-MDP1, ZNF846, PRICKLE4, SLC7A6, ZNF629, WDR62, GTF2F2, HS3ST3B1, NOC2L, MMP24OS, CRHR1, EML3, LTBP3, TRIP13, LSM2, FBXO5, EMB, EMP3,
RAD23A, CAP2, NSUN6, RABGEF1, PROSER3, MYORG, MPI, DLL4, AGRN, TIMM8A, ZNF23, MRPS2, OTULIN, TTLL4, CHP1, PLXNA3, LDB1, PPP3CC, SUPT7L, UPF2, NDUFA10, MTCH2, DUS1L, CNBD2, TERF1,
AUP1, CACNA1C, METAP2, TNKS, CCN1, ZNF561, RIT1, TLK1, ICA1L, KLC1, RRM2, TIMM44, SLC37A3, VPS33A, ANP32E, IFRD2, UBE2D1, ATP5MF-PTCD1, VARS1, SRF, MMP14, RNF14, TC2N, PCMTD2, HOOK1,
EIF6, SERPINB8, INO80B, RNF26, SLC36A1, STRIP1, FEM1C, BRPF1, CUL3, SLC30A6, MICAL1, SCAMP3, TMCC2, HAUS8, ADNP2, TPST1, LAMB2, DBF4B, MRPL44, RTL8C, ACAD9, ZER1, MED29, TCF4, GIPC2,
ZNF668, ZNF654, DDX59, ELAC2, MVK, UBE3D, MBLAC2, CLTA, SLC35H1, UNC5A, SMAP2, MNT, MED20, TFAP2A, TMCO1, ILF3, DYNLT2, LZTR1, UNC13B, NELFE, TRUB2, PRKN, LEPR, WDR27, TIPIN,
NDUFA7, CNPPD1, CHMP1B, PYGL, RPS6KA1, SNRPC, C11orf68, MCTP1, RRP15, ATG101, ZNF800, EIF3H, SRSF11, ULBP2, TMEM128, PPHLN1, ADNP, ZNF112, NKX2-2, LACTB, DOC2A, ZBED8, PPP2R3B, ITPR2, BLOC1S2,
RIPK4, GCC1, ZSCAN16, ZNF335, ZNF606, SIRAL1, ATF4, HIRIP3, EEF1A2, DNAJC6, SCNM1, PTGER4, RRAGB, ELMO3, RETREG2, ZNF331, LCN15, SEMA6D, CSRP2, PEF1, CKAP2L, KLC3, GDF9, PDHA1, AAGAB,
PFKFB4, NUP160, MICAL3, NRM, MTARC2, CCDC121, ZNF239, ABRAXAS1, RBPMS, PRRG2, STK3, CDIP1, ECE1, KBTBD4, KIAA1586, DHX38, DHDH, CENPE, GNL3, NKAPD1, GPR158, SH3D19, TSNAX-DISC1, FOXP4, UCKL1,
GNS, BORCS8, THUMPD1, NUDT19, PPP1CA, ACTR8, ZFAND4, ATP8B3, PIH1D2, MBTPS1, TMEM260, MXD3, CCN2, HTD2, GPAM, CDON, ANKLE2, LLGL2, HES4, ACP2, POMT1, ANKRD12, DDX55, AGA, DHFR,
AP1G2, GMEB2, TTC5, RSRC2, NDUFB3, SLC12A7, DNLZ, FBXO45, COX7A2L, POR, PANK4, CTNS, STARD13, EFHD2, DPF1, CD164L2, HIPK3, RPL8, EXD3, PRKCH, SIK2, NAT14, JAG1, MTDH, TFEB,
NECTIN3, ELP1, PPP1R10, SLC35E2A, ABCC4, ATP2B4, PTPRA, QRFPR, LDHA, SELENOW, RIF1, RBBP7, SCN1B, FOXN2, NUP43, MYO10, TCEAL4, LRRC47, EIF3I, AGBL3, JAKMIP2, VSIG10, PRKAA2, TAS1R1, EPHA3,
CCDC106, LRRC42, MBD5, DHX58, OGFRL1, PKMYT1, RBM15, TTLL11, ZCCHC24, ZNF639, RAI1, DRC4, C4orf33, KDM5A, RASIP1, DNAJB4, TAB3, SORBS1, ENTPD8, TATDN1, SEC13, PDAP1, TBCD, ZC3HC1, DPYSL3,
SPA17, HMGA2, SKIC8, ITGA7, DHRS13, ACO2, CCDC163, GRN, GMPR, PPM1G, SGK3, HM13, WDR13, RNASEK-C17orf49, ZNF609, HEMK2, NDUFAF1, UBE2J2, KIAA0586, ZNRF2, SNAPC3, RND2, KLHL20, NT5DC3, KAT6B,
CYB5A, GAREM2, NUP214, C19orf47, SLC30A7, PKD1, TLE6, TIPRL, SPG7, BAP18, LRRC49, RHOF, TGFB3, ILK, USP27X, RPL26L1, SFXN3, A1BG, ARL4D, ZNF211, PDZD2, TUBB2A, ZNF775, RPP40, WDR46,
DNAJB5, IMP4, C9orf43, HOXD1, IFRD1, PIGL, FZR1, MORC4, SEPTIN10, FAM156A, ZNF169, ZBTB38, SYCE1L, HERC1, SLC25A6, STK40, FBXW5, HPS1, GNA13, CDC42EP3, TRIP6, FRMD4B, SLC39A3, FAM222A, TRIM26,
ANKMY2, RANBP1, MRPL1, FHL1, SBNO2, HAGH, MT2A, GPR146, COMTD1, KLF13, DCPS, FXR2, LEPROT, TOB2, ZBTB3, NUP42, CDKL3, MAPK12, SLC50A1, SEPTIN1, NTAN1, BPHL, PCED1A, AAR2, SELENOK,
ABLIM2, ZBTB11, MARK1, TATDN2, ULK1, GABPB2, TMTC1, TNFAIP8, ZNF621, UBXN1, AREG, MATN1, RRM1, AGAP2, MYL12B, OSMR, API5, RLIM, SEZ6L2, TMEM205, CLCC1, ZNF18, CZIB, HMGB1, CCDC194,
NUBPL, PEX3, RABAC1, DLG2, UBOX5, DTL, PPFIA3, ALG3, ETF1, AGAP3, GCNT2, DTWD1, REEP3, AOC1, KCNJ4, RPL7, SLC39A1, NBPF15, DPY19L2, MAPK6, CALCOCO1, SUPT16H, THOC1, FLNA, CDS2,
CALM3, PBRM1, EIF2D, OLIG2, ZBTB35, PCGF2, CCNY, ASF1A, HSPD1, PEX11A, PIF1, TMEM120B, F8, ZNF250, FASTKD1, CDK8, SCYL3, RNF123, PCNA, NFKBID, ZNF221, MOB1B, DIAPH1, CSPP1, MCOLN3,
PPP4R1, NLE1, NAB1, PAFAH1B3, UBAP1, NCLN, HSPE1-MOB4, GLDC, KCNQ2, DMAC2L, SFMBT1, MFF, MTHFS, RNF141, KLF16, ZNF776, DNM2, EXOSC1, IST1, RGS16, CASZ1, LRIG3, RPL41, ARAP1, ZNF148,
PJA2, RPL27, PIGP, MDP1, BMP7, KCNH4, GK, MAGI2, SMIM10, SMIM10L2A, MAP3K2, ZNF77, PISD, METTL2B, CPEB4, ARMC8, UROD, FANK1, TMED7, CUL5, AK4, ZNF326, TRPA1, USP24, ORMDL1,
LMF2, CCDC28A, ETV3, RAB21, POLDIP2, HAUS5, SOWAHC, DNAJC25, MRPS31, ANKRD35, WDR70, KHSRP, THAP11, SLC46A1, PTCD1, POFUT3, ARG2, ARRDC2, FAM111B, MBOAT7, BTK, PNPLA8, C1D, SCAF11, MCOLN1,
KDM4B, MAP2K2, RBBP5, ASB6, AK6, MLXIP, KRT8, SCAPER, ZNF501, LARP1B, TCEA2, ARVCF, CMAS, SPAG5, LIMA1, DLST, TMBIM6, SLC9D1, DECR2, EXOC6B, TRMT9B, RABL2B, PCSK5, MEF2B, TRIP4,
RNF43, NME2, FAM117B
